Organism: Homo sapiens
Source: Harmonizome dataset TISSUES Text-mining Tissue Protein Expression Evidence Scores (part 1 of 2)
Set type: tissue
Association: protein-tissue associations from automated text-mining of biomedical literature
Measurement: association by text-mining

Genes (4144):
RHO OPN4 RPE65 RCVRN ABCA4 RBP3 SAG CRX TGFBI PAX6 GRK1 RLBP1 VEGFA NRL FGF2 KRT3 CRYAA KERA CRYGS GUCY2D FN1 VSX1 KRT12 MIP NR2E3
VSX2 CNTF RPGR MYOC AANAT KIF21A ATOH7 AKR1B1 GLUL CRB1 GUCA1B RNGTT PDE6B POU4F2 BDNF GFAP TGFB2 CASP3 AQP4 TGFB1 TJP1 BEST1 LUM FGF1 PRPH2
CNGA3 NPR1 GUCY2C POU4F1 RS1 CALB1 AIPL1 DNAH8 TH TECTA MMP2 CHAT TAC1 CHST6 CRYAB RDH5 MMP9 GLB1 ELOVL4 GJA8 CNGB3 NOTCH1 NGF CDH2 GJA1
PDC DNTT ASMT ALB NDP PRCD RPGRIP1 HEYL GJD2 CALB2 RDH8 PRPF31 COL8A2 RGR GNAT1 ROM1 GNAT2 OCLN AKT1 OTX2 MYO7A TSPO IGF1 CFH TYR
IFITM2 SOD2 SIX3 DPT ALDH3A1 PVALB GUCA1A SLC4A11 THY1 NYX CALM1 CD4 CALM2 BFSP2 MERTK NES CALM3 LRAT GRM6 CRYBB1 OPTC ZNF469 TNF ICAM1 TULP1
KCNJ10 INS CACNA1F FOS GJA3 FLT1 LCAT IL1B JUN MNX1 CRYBB2 LAMA3 ATXN7 DCN ABCG2 RDH12 EFNA2 GUCA2A ACHE MBP FOXE3 PCNA PDE6C PAX2 ARR3
EFHD1 SYP CRYGD FBXO7 TNC BAX CA2 SST CERKL VAX2 TRPM1 CAT IMPG1 NTF4 SLC1A3 OPTN CEP290 PDE6G MITF PSIP1 TIMP3 PDE6A CCL2 THBS1 GRIA4
RGS9BP GDNF ISL1 PDGFB MMP1 ENO2 SHH COL18A1 SLC24A1 NF1 CHM CCN2 DECR1 CD44 PITPNM1 TIMP1 MFRP FOXC1 VIP HBA2 NXNL1 ANXA5 IL1A SLC1A7 KCNV2
MATN3 FGF7 NPS HBA1 IL6 NGB CDHR1 PTCH1 CRY2 PLAT UNC119 LYVE1 ELANE PITX2 FTL CNGB1 BSN SACS IMPG2 TENT5D EDN1 AQP5 CRY1 EDA SLC6A1
FGFR1 FTH1 FBN1 FLNA IKBKG CDKN2A NID1 TTR OAT OPA1 USH2A VAX1 DES ADCY2 EFNA5 FASLG MUC16 NGFR CD68 CD79A NEUROD1 PROX1 SIX6 PLG NPY
GAD2 HIF1A ALPP TYRP1 TF CTSD STAT3 CDH1 FOXN4 TIMP2 TP53 OPN1MW ALPG ALPL ITGAM GJC1 LIM2 ANGPT2 FGFR2 GPX1 RB1 CP ADCYAP1 GALNS GSN
SMAD2 PHOX2A MMP3 EPHA3 SRC KDR VEGFC RRH PRPF3 OPN1MW2 CABP4 TIMELESS SEBOX EIF2AK3 NTF3 VCL EGFR FAM161A ACKR1 GPX4 EFNB2 MAG PALS1 GNB5 HSPA4
HSPG2 GPX5 CRYBA2 EFEMP1 GAPDH CAST AIF1 OPN1SW ACP3 SLC16A8 HMOX1 GDF5 SEMA3A GAP43 BMP8B WDR36 CXCL8 DAG1 ANGPT1 RP1L1 RET MAF CLRN1 CRYGC ACTG1
MGAM CX3CR1 MUC5B USH1C HTRA1 TLR4 CDH23 EPHB1 PLIN2 ACTB SERPINF1 BMP4 NOS3 BCHE BCL2L1 EGFLAM TAP1 RGS11 AQP1 FZD4 SOX2 IDUA OGN LOXL1 SLC17A7
ACE CRYBA1 GSR CASP9 COL7A1 SBK1 RBP1 CYP1B1 MCOLN1 GREM2 MOG NTN1 ENO1 BGN LACRT IVL NEUROD4 MATK CARD17P TXN AIFM1 FMOD CYP4V2 CRB2 RHOD
GRIA1 WHRN SMARCA2 MAP2 CD34 CDH4 TACSTD2 PCDH15 BBS4 CDKN1C PARP1 PRPF8 DMD GUSB POU4F3 PGF DHX9 LYZ MMP14 PDGFRB TGFB3 OPA3 LAMB2 GUCY2F HESX1
MAPT LHX2 PLAU RHAG CALCA EYS PER2 HGD INSR MET TLR2 OPN5 NRP1 PTGDS MUC4 KRT4 CFB SUCLG2 TMSB4X ARL3 ALDH1A1 AXL CXCL10 PNMA2 CLOCK
ARRB1 MAPK8 RP2 PTGS2 GNA11 LCA5 CDK11A CYCS ABCC6 GPHN CTSS CHRNA4 GNA15 LTF PDE5A PRDX6 PTF1A B3GAT1 MLXIPL CREB1 GSTA4 MTOR P2RX7 PRPF4 DNM2
ISL2 VCAM1 MAP1B DSCAM DCT MMP8 PITPNM2 NCAM1 GPR179 DTNA ARHGEF1 OPN1LW DLL4 APOE PDE6H LGALS4 HEY2 SLC16A3 ABAT GSTA1 GLA CCND1 CTBP2 NEFH UBIAD1
RICTOR NTS RD3 ZBED4 NEO1 NR3C1 GSTA3 ROBO3 NXNL2 GSTA2 SDF4 SLC1A2 EDN2 VCAN LOX ZIC2 ITGB1 CRYGB ASCL1 GJB6 RAC3 RAC1 CETN1 IMPDH1 BSG
ATP7B EPHB2 RTN4 CCNDBP1 NCAN GCDH FUT4 PCARE CASP8 CES1 WNT2B RGS7 ROBO2 OLFM3 VWF HBEGF PXN TBK1 CLUL1 KIF3A CNTN2 NF2 TRIM37 CHPF EFNB1
GABBR1 LCN1 CLCN3 KNG1 COL4A1 CNR1 SLC4A4 SLC1A5 MAP4 OTX1 METTL13 AGAP2 PITX3 BMP7 RAB8A SRBD1 SPARC NEFM SYN1 IL1RN BBS1 MYH13 ANGPTL7 CDK5 CDH5
CLDN1 POC1B RORB TNFRSF1A CSN1S1 LIN7C H3-3B H3-3A RNASEH2A CDKN1B PPT1 COL1A2 MPO EDNRA KRT14 H3-7 HLA-B ATP2B1 NFE2L2 ARSB CNTFR CXCL12 TYRO3 EPHB3 RTN4R
CCL3 MIR184 TLR3 NT5E PLA2G1B ATP8A2 RGS9 PRNP CLDN5 RBFOX3 CTSB SLC17A5 HLA-A C3 PTPN11 G6PD STK38 COL1A1 POMC MYO3A FYCO1 SMAD5-AS1 CAV1 SMAD7 CCDC66
USH1G CXCL1 TBX5 SDC2 TFRC DOCK3 KLF4 NARF DLL1 GRIK1 EPHA5 SRCIN1 HLA-C PER1 MUC1 ANK1 BARHL2 CLDN7 ADAMTSL4 CDH6 NPHP4 ACAN CLDN19 CDC42 GCG
TACR1 TMCO1 SLC1A6 COL5A1 COL8A1 OCM2 COA8 PDGFRA KCNJ12 ATF6 PEX19 FLT4 KEAP1 OCM IGFBP3 SLC18A3 KRT18 MARCHF7 EPOR OCA2 CA4 IFNB1 P2RY2 CTSV BEST2
CYP26C1 TRPV1 ADCY1 SMAD3 FRMD7 KRT15 HGS HSF4 LPA E2F3 F8 RELN LGALS3 SCARB1 HCN1 KRT8 EFS ZEB1 TKT GALC VIM FIZ1 NRCAM TUBA1A CD59
RHD PYGM CCR2 MC1R PNMT MSN RAX OGFR HK1 MARS1 ATP2B2 SCN8A GRIN2A TGFBR2 MMP10 FGF10 EPO TSHR MAPK3 PANX1 GPNMB EPYC ATP7A CRYBB3 EPHA2
PBK CDK13 NUMBL FRY NOG CDH11 KIF3C LRP5 PROM1 NEUROG2 LGSN SMAD4 TSPAN12 DDIT3 EZR SLC2A1 EYA2 HSP90AA1 CABP1 JAK2 CCDC126 SIRT1 PYGB UST PYGL
COL11A1 SLC5A6 RAB27A HGF TPH1 TAT IL10 SFRP2 MYD88 CFAP418 PCDH11Y LCK MYO6 APAF1 BCL2 SERPINA4 NFKBIA B3GLCT IGF1R AQP3 B3GNT7 SLC25A16 ELAVL3 RBPJ KIF14
VEGFB ATF4 CD86 APP GLRA3 TRH NPPA PCDH11X SUCNR1 GPR143 TSHZ2 MCM8 COCH PPARG DNASE2B CTNS MMP7 OLFM1 MYO5A SERPINB1 CNP GRM7 ALDH1A3 ATF3 CXCL9
NME3 TNR NME4 ADAM9 THBS2 IFNA2 RFTN1 PDE6D GABRR1 A1CF COL4A2 CETN2 NECTIN1 CHML CASP2 IFT20 ADCY8 EPHA4 SERPINE1 RGPD3 PRDM5 EGR1 ILK DKK1 TXNIP
OMG STX1A IL2 TLR5 MAPK14 RBPMS TPT1 TMEM126A CERK RDH10 ANXA2 SIX1 IFNA1 FOXP2 HMCN1 OPN3 XBP1 JMJD6 DHDDS KLF10 GAD1 KRT1 SIGMAR1 MAPDA DKK3
MYO5C GRIN2B ITGA6 PRELP MBD5 ARL2 APOA1 SLC17A6 S100A4 NFIC DSE KIF3B ADORA1 GRM4 LINGO1 NFIX NPPC GNB3 CCL5 CNTLN CSAD HEPH MYH6 STAT1 COL2A1
SLC17A8 C1QTNF5 CLN3 GSAP HSPA8 SORD CLU MLPH CCK LAX1 PROS1 VASH1 C2 GNAZ VHL SEMA3E S100B STRA6 RIPK1 SPG7 PTPN1 TLR9 SLC6A6 TERT ITGA2
UNC5B NOS1 NMNAT1 NRTN SDR9C7 CD55 PRL MRAP BEST4 CSF2 MSTO1 TFAP2A FOXP3 IL17A TUB CRYZ SCARB2 IDO1 DNAAF10 NRP2 RIMS1 MLANA ATP11A PTPRZ1 FBLN2
ADM MDH1 IFT57 CYP26A1 CXCR3 FGFR3 SNCG F2 DSP VDAC3 KRT19 AGTR1 CABP5 SLC16A12 RANBP2 HSPA1A STX3 PDPN MECOM ALDH1A2 LGTN BBS2 HDAC9 PTPRD NOTCH3
SFRP1 PSMC6 MYO3B MDH2 PTPN12 IL1R1 LAP3 HRAS FGF9 CETN3 NOTCH4 LGALS7 ABL2 LGALS7B CDKN2B CAPN2 IQCB1 SOCS3 DDB1 SLC8A1 SNAP25 DGKQ SELE EPHA6 KNTC1
APPL1 AR LTBP2 CCN1 SLC16A7 GRM2 ROBO4 MIF EIF4G2 DICER1 HES5 DRD2 CD36 SPRY1 MMD GSS HPSE AGER NME2 ADCY10 ITGA9 ARRB2 KIF17 NID2 MFN2
CLN6 TRPC7 NR2E1 GRM1 SOX3 IFT88 FGF8 E2F2 CTNNB1 PTEN CD46 PRKN CAMP GUK1 LRIT3 CRYGA INA ROBO1 TNFRSF1B TBCD KCNJ2 RDX LAMA2 GRIA2 CHST5
TIMM8A FZD5 SUB1 ANG ATG5 RGMB ZFP64 CTNND1 MPP4 TJP2 MAK CTSC CD80 GJB2 SLC24A5 CDKN1A RBMS1 GJB5 LEF1 DDT BACE1 CELSR3 PTGER4 RAP2A JAG1
PRRC2A GABRR2 IRX6 PNISR RALA CXCR2 CDK4 EPHB4 VLDLR B4GALNT1 WNT3A POPDC1 GLI3 DBH RNF113B POU6F2 TRPC1 CHRDL1 DR1 CYP4B1 KLF6 FOXG1 RARA NME7 PLP1
LDHA CDR2L ALOX15B PKD2L1 RP1 CNGA1 CFHR3 MFGE8 SERPINH1 FOXF1 MSRA CCL11 BMP2 ARSH CBS CNTNAP1 IGFBP2 PLEKHA1 SCG2 SIX2 MYLK NCALD FOXC2 PLVAP TFAM
TGM1 MBTPS1 SYT1 DRD4 ADGRV1 RGS6 GNAT3 UNC5A MBTPS2 CCL20 MSRB1 GNGT2 FZD1 RGMA ITGB4 TAMALIN UTRN MREG PER3 SEMA6A PRPF6 EPB41 SP1 CDH7 STK38L
IGFBP5 GOT2 NOX4 IL4 BCO1 PTPN3 COL4A3 CHD7 CCDC28B DTHD1 SLC38A5 SLC16A4 ABCC4 GSK3B RTBDN RAB11FIP4 SLC32A1 RPTOR DCLRE1C KRT7 TFAP2D NOTUM CDK2 ATP2B3 RAX2
MAPK9 ENTPD5 TXN2 RING1 ADRA1D LY96 EDN3 PNN MME HPD BHLHE22 LHFPL5 MPIG6B CCM2 RHOA GRB14 BHLHE23 PADI2 NFASC NDUFA12 PTGFR ESR1 PPEF1 PLK3 HSPA5
CFP FRZB SELP IRF6 SLC12A1 ABCA1 GNPAT ESCO2 KYAT1 CHN1 LRMDA TPM1 SCRT1 RXRG ALK PDCL ESAM TLR1 APOB CLDN11 DNAJB12 SV2A HMOX2 CRB3 CTSA
SV2B CDH19 LTBP1 NTN4 GLOD4 GRIN2D SOX11 ATP6AP2 LHX3 KRT13 DPYSL5 B4GALNT2 PTBP3 FGF5 SCN2A DAO MAP3K5 ADCY9 GAS6 MAPK1 SPRR1A CRYBA4 PGK1 GNAQ ELN
PYCR1 CFTR NLRP3 GLRX2 CXCL2 CD40 CA6 PLCB2 NPR3 LAMB4 IFT140 MCAM HSPA1B ERN1 AADAT CHRM3 EPHA7 CHST1 DHX30 HAND1 FLG HTR1A OLFML2B SBSPON MAMDC2
FOXD2 LINC00575 KCNJ13 PDGFC RBP4 CCL4 GZMM ROCK1 PPP1R12A ASPN BBS5 ROCK2 PTGDR PITX1 CNNM4 NR3C2 THBS4 SAR1A CRP SOX1 PARD6A DCX SIAH2 OLIG2 WFDC1
NPAS2 DIO2 MGP SGPL1 IDS ITGAV DCTN1 GYPC PARD3 ADRB2 SYNPR LATS1 CORO1A UROS ARL6 EDNRB PATJ KLHL7 SMO REEP6 TRPC4 TNFSF13B GLB1L3 POLG WFS1
EYA3 GLI2 FGF19 SLITRK6 C5AR1 GCLC CCDC167 CADM1 SDCCAG8 AQP9 TSC2 PLEKHB1 RARS1 FGFR4 DEFB4A STAP2 FST SNTB1 MPDZ DDC CFHR1 BECN1 POMGNT1 PAX3 NEFL
SLC7A11 HAND2 MATN2 SOX9 GLS LRP6 KLK1 THRB ASL MMP25 TRPM8 GRP MAB21L2 SLC6A11 GAL TBCE APOA2 PAX7 HADHA GPR75 DNASE1L1 IRS1 GDF6 H2AX NUB1
RCE1 SRPX2 ADAMTS10 DEGS1 CCR5 IGF2 TGFBR1 PLA2G6 CTLA4 ENTPD2 GLB1L2 CSF2RA GJA9 UBXN7 CAPN5 XIAP LGALS1 DHCR7 B2M MDK RAB1B FBXO17 DLG4 HMX1 FOSB
UBB BCAN HSF1 TP63 PPEF2 NELFCD FEM1C NOTCH2NLA MDM4 KRT81 MPZ CTSF NME6 FLVCR2 NHERF1 SECTM1 MSX1 ITGA5 GNB1 NAT1 NOTCH2 CA14 AHR TFF3 AIRE
STX4 ATG7 AOC2 PRSS21 DPAGT1 CAMK2G UBC TGM2 HAMP APOD SRR PTX4 GLS2 SH3BP4 CXCL5 MRPL34 C9orf40 CARNMT1 GRAMD2B CST3 KCNJ14 CNMD JUP S1PR1 CEP68
ANO1 MKI67 HSPD1 GPR158 TTC8 AOX1 NRN1 ABCB1 SNX11 RPS27A PCDH19 BCL2L11 SEMA3D F13B IL18 CALD1 CLEC2B EXOC6 RYR1 UGDH CPLX3 SLC5A12 ARSA FBN2 HSD11B2
GRM5 VSNL1 STS DACH1 CD163 ALOX15 HSF2 PTPA C1orf141 BAG1 EFNA1 SRRM1 MMP12 DLG3 HCK PCLAF HMGA2 IRX3 ERF DLG1 MAP1LC3B HS6ST1 TRPC6 TMEM98 PLEKHA7
PART1 GRIN1 SIAH1 MYOD1 SARS1 HMGCR BLOC1S6 RAI14 HTN3 SON LTBP3 FUS HSD17B1 MFN1 SEMA4A CCL13 TOPORS EMP2 KCNA1 SNAP23 BMPR2 SRY RAP2B AGBL1 ODR4
SCP2D1 PLXNA4 BMI1 ADSL SCNN1A TCF4 CTCF SPATA7 ARF3 PRTN3 CDIPT ANK3 GLRA2 SLC5A7 ITGA4 EMC3 FTCD TNFRSF14 CA1 SLC25A18 RAC2 SSTR2 ADAMTS18 AOC3 P4HB
SEMA3F NANOG IPO13 ISLR SQSTM1 NETO1 FAAH CNTN1 LPCAT1 C1orf167 ADAR HNMT PRB3 NUMB GPI E2F5 GCGR CLN8 MUC7 APC SLC23A1 GLI1 LORICRIN ADORA2A TICAM2
SEMA5A CCN4 ZNF513 MSX2 FGF4 SDC1 NTRK1 DPP7 ELAVL2 CRYGN MMP13 PPFIA3 RAB3D NMT1 TACR3 EXTL3 DAND5 LDHB ALCAM SLC7A4 HLA-DMA KCNIP3 RIMS2 GRM8 KCNC1
PIF1 LHX1 GUCY1B2 GUCY1A2 SCN3A BANF1 FKBP1A HJV MTERF3 CNGA4 PMM2 ST8SIA6 CPE AVP PTCH2 LIN7A KCNMA1 SLC30A3 WIF1 MAB21L1 RHEB BIRC5 SDK2 ATP12A ISLR2
HPGDS SERPINC1 SPRR1B EEF2 PALMD GRIN2C ATP4A F5 SIX4 PMEL CTRL NPHP1 DSTN RPS6KB1 CSPG5 SPON1 CCR7 CHAD GOT1 VAMP2 TPI1 CALCR RERG FSCN2 FBLN1
MATN4 UNKL ZKSCAN7 HAS2 PLCB4 SNRNP200 GLB1L MAOA TENM2 AMPH CASP7 CHRD TXNRD2 HNF4A PANX2 ATP6V0A2 HFE ADH5 ONECUT2 ABO PIP INPP5E RHCE PDYN WT1
MTMR10 CUTA NSF UBE2H CSPG4 TPST1 TCIRG1 P2RX1 PTPRG MB HMGB1 SIM2 L1CAM KIRREL3 SLC18A2 F12 CPLX4 IARS1 TMEM11 KCNJ16 PPP1R13B SFN PI3 PCLO TSC1
MARCKS KRT86 ADAM10 KCNC2 ZNF408 F3 GRIA3 ATP1A4 SLC46A1 DGKA PPT2 TP53INP1 CACNA2D4 ATP1A1 HLA-E GCNT2 KRT5 CAPNS1 GNRH1 SEMA5B CUL3 TNFRSF19 TRPM3 ELAVL1 CCL4L2
PIDD1 PPP1CB PKD2 ROS1 LHX9 PLXNA1 OGFRL1 KLHL20 TENT5A SMAP1 MSRB2 MORN4 TENM1 MDM2 STMN4 CYGB EFNA3 LARS1 GGT1 GLRX FYN CCL4L1 HDC ADCY5 ZHX2
SOX4 GSTP1 SPP1 TULP3 PNPLA2 TRPV4 ASB14 PTPRC MMUT ATM GRIK4 TNS1 ODC1 LRP2 CDC34 NKX2-1 LRIG1 MGARP PRIMPOL BBC3 ARL6IP1 SHROOM3 FGF13 PKD2L2 CD81
MAFB HPX IQSEC2 NOCT GABRR3 ANGPTL6 EGFL7 CST4 PLEK TC2N GPC4 NBPF12 ARPP21 LPO THBS3 G6PC1 HEXA NDUFB11 AK6 CD200 HSH2D TOB1 SLC38A8 CA12 ADA
SLC5A8 TUBB2B WNT7B RPE HS3ST4 ANO2 TUG1 ADH1A ELF2 ELOB CCNB1 HTR3A ADCY3 ITGA3 BMP5 HAS3 PALM2AKAP2 SEMA3C ADRA2A GEM LENEP CIB1 RDH11 C4A ITPR3
LDLR FZD7 LEP TIMM44 DNAJB1 STAT6 SUOX TNMD SOX10 WNT10A LARGE1 CAV2 B3GALT1 VEZF1 PPFIA1 COL4A4 PLCG1 OTUD7A NOS2 SKIC2 PTBP2 GNL3 HLA-G CLIC4 DGKE
CFAP410 ZNF644 AQP12A PIGF P2RX2 AQP2 PPP3CA RASGEF1B AK2 KIZ C1QTNF9B ALAS1 GFRA2 ADCY6 CRH SEC13 VIT KDM1A EEF1A1 ENPP1 MEIS2 ZNF692 CDH20 KRT73 TNFAIP6
ACBD5 DKK2 ADCY4 ALDH5A1 HVCN1 CACNA2D3 CLCN2 CHST3 TVP23B KAT5 SMPD1 PPCS HCN4 IHH SRGN KCNA2 LIFR ALDH2 FGF3 ENGASE C1S WDFY2 CDH8 PSPN NPTXR
MED12L ASIC4 TMOD1 SEMA6D PCP2 TRPC3 DOCK9 SLC1A1 GAL3ST1 MAS1 PPP2CB AVIL GADD45G SALL1 PF4V1 SCGN FOLR1 NBN LMNA RGS7BP PPP3CC ROCK1P1 RGS20 BMP6 BTC
CNOT2 EPHA1 SFRP5 MAP1A AP2B1 TRDMT1 LARGE2 ADCY7 ASPA HMGN3 MLEC ANK2 TMEM114 CTSL COL17A1 NONO IGFBP6 PAX4 NLGN2 ATIC IMMT GADD45A RGS16 CASP6 TES
CLDN3 SRRM2 DBI ATG4B REST GJB3 ZYX ITPR1 ADAM17 OCRL OLFML2A CABP2 TIE1 CD200R1 LRPAP1 FOSL1 SDK1 NAA38 IFT52 ITGAL RAB3A SHANK2 PPP1CA TG SLC24A3
PCMTD1 NME1 CD276 PFKM CANX SLC19A2 SRF AZU1 ACTR2 TMEM237 PLD1 CLDND1 CIB2 HRG ABLIM1 LAMP1 TRNAU1AP HLA-DRB1 IRX4 ASB10 INTS11 ITGB8 FLOT2 LIG3 EN2
CCR6 CFI CMA1 RAP1GAP E2F4 CNTN4 BOC STIM1 SKAP2 CRYM PNLIPRP1 PAH EMX1 GLRA1 ANGPTL4 CHRFAM7A CD274 KCNK2 HSPB8 GLYR1 CDC7 ORAI1 ACP2 ZC3H13 CX3CL1
ITGB3 ASIC1 TNFRSF12A RIPK3 CCL19 EIF2S1 PPARA FOSL2 F11R SOCS2 NHS DMPK COL11A2 ENPP2 RERE CCR3 AQP6 KLKB1 PIP4K2A SFTPD GOLPH3 ANGPTL1 RAB27B NMNAT3 ERBB3
ACO2 M6PR NOVA2 TJP3 DEFB1 SLC4A7 MFSD8 KRT6A MYH7B IGSF9 GPSM2 BEND3 OLFM2 BCL7C BCO2 SORT1 BPIFA2 SLC4A10 CCN3 IRAG1 CLCN6 SUV39H1 BICD1 PPP2CA NXN
REN ITGB2 PCDHB16 ARG1 EREG MRC1 GORAB PSMB10 FBXO2 SLC12A7 DSCAML1 PLA2G4A XPOT GJA10 SCN10A WNT2 SSTR1 STMN2 CD177 MTM1 FBLN5 MEIS1 HTT DNM1L MAX
DPP4 ONECUT1 CXCL6 ID3 PHYH DNMT1 CA3 CASQ1 SGCG PLOD1 PTS ABCB5 MSI1 ICAM2 LMLN EFNA4 CLCF1 RASSF3 C1QB CASQ2 FUT2 TNFSF13 ANGPTL5 SPRY2 RP9
TEAD1 DLK1 NFAT5 FLOT1 SNORA29 TRPV2 JAM3 NRG1 EDEM1 RELA BCOR MGST1 P3H1 STK25 MIRLET7E CNOT8 PRDX5 KITLG SIX5 IFT56 ENPP3 SPRR4 CACTIN ANXA8 AREG
HYAL2 OSBP2 CCL17 CCL21 NTM KCNK4 PBX1 PDE8A ATP1B2 SMC3 USP9X PRDM13 CREM HES2 ADRB1 MRGPRX3 FAS YAP1 PTN DUSP6 ELAVL4 IRS2 COL13A1 TUBG1 RGS1
CD248 USP35 NTSR1 PKM CLCN4 CA8 LOXHD1 PPP6C TWNK WNT8B PROP1 C3AR1 WNT7A BAK1 KLF16 PSMB5 POLR2G TRHDE SEPTIN8 SARM1 GRIK5 RIT2 AQP11 ADRA1A CDK10

Gene list: eye
An organ of sight; especially: a nearly spherical hollow organ that is lined with a sensitive retina, is lodged in a bony orbit in the skull, is the vertebrate organ of sight, and is normally paired. (BRENDA Tissue and Enzyme Source Ontology, BTO_0000439)
